Organism: Danio rerio
Source: Alliance of Genome Resources disease annotations
Evidence codes: IEA electronic annotation

Associated genes (1):
- avil (advillin): implicated via orthology, IEA based on AVIL (Hsa)

Disease: nephrotic syndrome type 21
A familial nephrotic syndrome characterized by onset of rapidly, progressive kidney dysfunction in the first year of life, proteinuria, and diffuse mesangial sclerosis that has material basis in homozygous or compound heterozygous mutation in the AVIL gene on chromosome 12q14.1.
Identifier: DOID:0112267
Synonyms: AVIL-RELATED CONDITION; NPHS21
Parent terms: is a autosomal recessive disease; is a familial nephrotic syndrome
